Organism: Homo sapiens
Source: Harmonizome dataset HMDB Metabolites of Enzymes
Set type: metabolite
Association: protein-metabolite associations by manual literature curation
Measurement: association by literature curation

Genes (34):
APOA1 APOA4 APOA5 APOB APOC3 APOE CD36 CEL CES1 CETP CPT1A CPT1B CPT2 DGAT1 DGAT2 LIPA LIPC LIPE LIPF LIPG LPL MGLL MOGAT1 MOGAT2 MOGAT3
MTTP P4HB PLB1 PNLIP PNLIPRP1 PNLIPRP2 PNPLA3 PNPLA4 SLC27A1

Gene set: TG(20:1(11Z)/22:5(7Z,10Z,13Z,16Z,19Z)/20:4(5Z,8Z,11Z,14Z))
Link: http://www.hmdb.ca/metabolites/HMDB50821
